# endothelial cell fate specification

Organism: Mus musculus
Source: Gene Ontology annotations
Aspect: biological process
Evidence codes: IMP mutant phenotype

The process involved in the specification of identity of an endothelial cell. Once specification has taken place, a cell will be committed to differentiate down a specific pathway if left in its normal environment.

Genes annotated directly (1):
- Hoxa13 (homeobox A13): acts upstream of or within, IMP PMID:18483557

Further genes annotated to more specific terms (4):
Dll1, Sptbn4, Rbpj, Flvcr2

Identifier: GO:0060847
Parent terms: is a cell fate specification; part of endothelial cell fate commitment
Child terms with annotated genes: blood vessel endothelial cell fate specification (4)
